PMC10363146-41598 2023 38681 MOESM1 ESM.pdf-407-TLK2 TLK2
Homo sapiens, Enrichr library Rummagene kinases

Study: PMC10363146
Set type: gene sets mined from supplementary tables of open-access papers
Resource: https://rummagene.com/

Genes (25):
- ARL14EP (ARF like GTPase 14 effector protein)
- BMS1 (BMS1 ribosome biogenesis factor)
- CCNB1IP1 (cyclin B1 interacting protein 1)
- CPSF6 (cleavage and polyadenylation specific factor 6)
- CWC22 (CWC22 spliceosome associated protein)
- DUSP12 (dual specificity phosphatase 12)
- FMNL2 (formin like 2)
- KRTAP5-10 (keratin associated protein 5-10)
- KRTAP5-2 (keratin associated protein 5-2)
- KRTAP5-7 (keratin associated protein 5-7)
- MRPS18A (mitochondrial ribosomal protein S18A)
- NAMPT (nicotinamide phosphoribosyltransferase)
- NLGN4X (neuroligin 4 X-linked)
- NLGN4Y (neuroligin 4 Y-linked)
- OGT (O-linked N-acetylglucosamine (GlcNAc) transferase)
- OR5B12 (olfactory receptor family 5 subfamily B member 12)
- OR6C65 (olfactory receptor family 6 subfamily C member 65)
- PEX6 (peroxisomal biogenesis factor 6)
- PRKAG1 (protein kinase AMP-activated non-catalytic subunit gamma 1)
- RYR2 (ryanodine receptor 2)
- SLC39A10 (solute carrier family 39 member 10)
- TDRD6 (tudor domain containing 6)
- TMEM151B (transmembrane protein 151B)
- TRAM1L1 (translocation associated membrane protein 1 like 1)
- ZNF317 (zinc finger protein 317)
